Organism: Homo sapiens
Source: GenCC gene-disease validity submissions

Genes (2):
- APOA5 (apolipoprotein A5): definitive (autosomal dominant, G2P) PMID:25487149
- CREB3L3 (cAMP responsive element binding protein 3 like 3): limited (autosomal dominant, Ambry Genetics)

Disease: hypertriglyceridemia 1
Identifier: MONDO:0007788
